PERPHENAZINE
Homo sapiens, Probes & Drugs

Targets (68):
- ADRA1A (adrenoceptor alpha 1A): biochemical pActivity 7.59
- UBE2N (ubiquitin conjugating enzyme E2 N): biochemical pActivity 4.83
- SLC6A2 (solute carrier family 6 member 2): biochemical pActivity 4.95
- THPO (thrombopoietin): biochemical pActivity 4.8
- FPR1 (formyl peptide receptor 1): cellular pActivity 5.32
- HRH1 (histamine receptor H1): antagonist; biochemical pActivity 8.1
- GMNN (geminin DNA replication inhibitor): biochemical pActivity 4.95
- CALM1 (calmodulin 1): inhibitor
- CYP2C9 (cytochrome P450 family 2 subfamily C member 9): biochemical pActivity 4.67
- MTOR (mechanistic target of rapamycin kinase): cellular pActivity 4.86
- HTR7 (5-hydroxytryptamine receptor 7): inverse agonist; biochemical pActivity 7.2
- CX3CR1 (C-X3-C motif chemokine receptor 1): cellular pActivity 5.53
- RORC (RAR related orphan receptor C): biochemical pActivity 4.8
- LMNA (lamin A/C): biochemical pActivity 4.75
- SLC6A3 (solute carrier family 6 member 3): biochemical pActivity 5.19
- GLP1R (glucagon like peptide 1 receptor): cellular pActivity 5.41
- NFKB1 (nuclear factor kappa B subunit 1): biochemical pActivity 4.8
- CYP3A4 (cytochrome P450 family 3 subfamily A member 4): biochemical pActivity 5.23
- HTR1A (5-hydroxytryptamine receptor 1A): biochemical pActivity 6.38; cellular pActivity 5.57
- MEN1 (menin 1): biochemical pActivity 4.9
- DRD4 (dopamine receptor D4): biochemical pActivity 7.77
- MAPK1 (mitogen-activated protein kinase 1): biochemical pActivity 4.65
- TSHR (thyroid stimulating hormone receptor): biochemical pActivity 4.8
- GPR119 (G protein-coupled receptor 119): cellular pActivity 5.29
- ABCB11 (ATP binding cassette subfamily B member 11): biochemical pActivity 4.46
- GPR183 (G protein-coupled receptor 183): cellular pActivity 5.38
- TP53 (tumor protein p53): biochemical pActivity 4.9
- HTR6 (5-hydroxytryptamine receptor 6): inverse agonist; biochemical pActivity 7.1
- FPR3 (formyl peptide receptor 3): cellular pActivity 5.21
- NPSR1 (neuropeptide S receptor 1): biochemical pActivity 4.8
- RECQL (RecQ like helicase): biochemical pActivity 4.45
- CHRM3 (cholinergic receptor muscarinic 3): biochemical pActivity 5.73
- KCNH2 (potassium voltage-gated channel subfamily H member 2): biochemical pActivity 6.05; cellular pActivity 5.42
- NFO: biochemical pActivity 5.2
- HTR2A (5-hydroxytryptamine receptor 2A): antagonist; biochemical pActivity 8.2; cellular pActivity 6.24
- PDE4D (phosphodiesterase 4D): biochemical pActivity 4.72
- RAD52 (RAD52 DNA repair protein): biochemical pActivity 4.86
- FFP: biochemical pActivity 4.3
- KMT2A (lysine methyltransferase 2A): biochemical pActivity 4.9
- CYP2J2 (cytochrome P450 family 2 subfamily J member 2): biochemical pActivity 4.97
- CHRM1 (cholinergic receptor muscarinic 1): biochemical pActivity 4.82
- CHRM2 (cholinergic receptor muscarinic 2): biochemical pActivity 5.82
- GPR65 (G protein-coupled receptor 65): cellular pActivity 5.4
- CYP2D6 (cytochrome P450 family 2 subfamily D member 6 (gene/pseudogene)): biochemical pActivity 7.21
- LEF: biochemical pActivity 4.6
- ADRA2B (adrenoceptor alpha 2B): biochemical pActivity 6.85
- OPRK1 (opioid receptor kappa 1): biochemical pActivity 5.98
- CALM2 (calmodulin 2): inhibitor
- HTR2B (5-hydroxytryptamine receptor 2B): cellular pActivity 6.11
- GPR35 (G protein-coupled receptor 35): cellular pActivity 5.22
- ALDH1A1 (aldehyde dehydrogenase 1 family member A1): biochemical pActivity 6.28
- HTR2C (5-hydroxytryptamine receptor 2C): antagonist; biochemical pActivity 6.9
- DRD1 (dopamine receptor D1): antagonist; biochemical pActivity 7.44
- PDR5: biochemical pActivity 5.85
- PMP22 (peripheral myelin protein 22): biochemical pActivity 4.32
- AOX1 (aldehyde oxidase 1): biochemical pActivity 7.48
- MAPT (microtubule associated protein tau): biochemical pActivity 4.93
- CYP2C19 (cytochrome P450 family 2 subfamily C member 19): biochemical pActivity 4.73
- ADRB2 (adrenoceptor beta 2): cellular pActivity 5.56
- ADRA2C (adrenoceptor alpha 2C): biochemical pActivity 6.34
- APLNR (apelin receptor): cellular pActivity 5.49
- CYP1A2 (cytochrome P450 family 1 subfamily A member 2): biochemical pActivity 5.92
- CALM3 (calmodulin 3): inhibitor
- ADRA2A (adrenoceptor alpha 2A): biochemical pActivity 6.29; cellular pActivity 5.56
- DRD2 (dopamine receptor D2): antagonist; biochemical pActivity 9.22; cellular pActivity 9.52; drug target
- DRD3 (dopamine receptor D3): biochemical pActivity 7.41
- SIGMAR1 (sigma receptor chaperone 1): biochemical pActivity 7.65
- SLC6A4 (solute carrier family 6 member 4): biochemical pActivity 5.54
